N-acetylglucosamine-6-phosphate deacetylase activity
Gallus gallus, Gene Ontology annotations

Catalysis of the reaction: H2O + N-acetyl-D-glucosamine 6-phosphate = acetate + D-glucosamine 6-phosphate.

Identifier: GO:0008448
Parent terms: is a hydrolase activity, acting on carbon-nitrogen (but not peptide) bonds, in linear amides; is a deacetylase activity
Aspect: molecular function
Evidence codes: IBA biological aspect of ancestor; IEA electronic annotation

Genes annotated directly (1):
- AMDHD2 (amidohydrolase domain containing 2): enables, IEA; IBA
